AKAP8L (A-kinase anchoring protein 8 like)
Homo sapiens, ChEA3 tissue library, other lower GI

Content: genes co-expressed with the factor in samples of this tissue

Co-expressed genes (300):
TUBGCP6, MAN2C1, SNRNP70, WDR6, MAPK8IP3, U2AF2, CDK5RAP3, ANAPC2, PFKL, LENG8, MAST2, TAOK2, ACAP3, MINK1, ARHGEF1, TAF1C, STAT6, MIB2, SLC35E2B, INPPL1, FLII, CCNL2, RUSF1, AKAP17A, CNOT12,
SRRM2, NADSYN1, ZNF512B, MAU2, CCAR2, MLLT6, RP11-1212A22.4, TRAPPC14, CALCOCO1, SGSM2, TBC1D9B, KDM5C, UBA1, HNRNPUL2-BSCL2, ATXN2L, KIFC2, CHTF8, GBA2, NPIPA1, PARP10, USP19, SIN3B, SEC24C, CTTN, STK25,
INPP5E, PCNX3, TRPC4AP, SLC39A7, HDAC6, CEP170B, DENND4B, SREBF1, CDK9, TSPOAP1, TMEM94, ISY1-RAB43, RP11-434D2.10, PGGHG, POLG, CHMP4B, NHSL3, MUS81, GGA3, NBEAL2, HNRNPL, ENGASE, MATCAP1, CPSF1, DLST,
TSPAN17, SENP3, EEF2, ARAP1, DDX23, DHX38, SF1, PAN2, NFE2L1, KAT2A, APH1A, TRIM26, PYGO2, RP11-958N24.1, MTA2, ENTPD6, NUMA1, RAB11FIP3, HDGF, SUN2, CTSZ, AC138969.4, ACIN1, DDX39B, PLXNB1,
ZNF862, PBX2, CAPN15, NRBP2, SBF1, ITPR3, FHIP2B, PLCG1, DHX16, ADCY6, AKT1, DOT1L, BCL2L2, STK11, GORASP1, CICP3, FBRS, ECHDC2, LEMD2, SUN1, SMG5, FTLP12, KLC2, NXF1, ZNF384,
NIBAN2, REPIN1, KB-1269D1.8, PKD1P1, ZC3H7B, SCRIB, RPL23AP42, DAB2IP, TCIRG1, RP11-22B23.2, TSNARE1, DNM2, GAK, ATXN7L3, POFUT2, ABHD17A, IST1, CLK2, DVL1, CS, SRC, PPP1R12C, DMPK, CALML6, GTPBP2,
AAMP, KHNYN, MTA1, GRK2, CTDSP2, PPP6R2, PHRF1, ADD1, CMTR1, A3GALT2, CRAMP1, INTS3, ATG16L2, MGAT4B, NISCH, EHBP1L1, FHIP1B, TYK2, DNAJC11, SRRT, DIDO1, ERGIC1, USF1, WASH5P, SYNGAP1,
BSDC1, ZNF783, KDM2A, TMEM259, RP1-300I2.2, RP11-514P8.6, PLXNB2, FBRSL1, SDF4, MADD, RP11-45M22.4, POM121, WDR1, TRIP10, MBD6, DNAJC5, DCAF8, RP4-669L17.8, UPF1, COPG1, PNPLA7, SREBF2, BRD1, CPSF7, AC096582.9,
ZNF335, MTFR1L, PXN, ULK3, MAEA, EIF3B, DENND1C, NADK, PFN1, KMT2B, WWP2, EIF4H, ZMIZ2, MBD1, EIF4G1, NUCB1, DGKZ, ZSWIM8, DAP, RPL3, MYO15B, GRIPAP1, PHYKPL, HECTD3, CHD3,
MCM3AP, CICP14, TNS2, GIGYF1, CTDSP1, PRRC2A, LDB1, SRPRA, PKD1, TTLL3, TSC2, LRCH4, CDK10, CTC-435M10.3, P4HB, CCDC57, EXOC7, DDX11, RP11-1212A22.1, MICAL1, PRRC2B, RAF1, GNB1, INTS1, ILRUN,
ALAD, KIF1C, SUPT6H, ANKRD52, MAVS, PPP2R5D, SOX13, CSNK1G2, HNRNPF, FLCN, KLF13, EPS8L2, FAM236A, SDHA, RTEL1, TBC1D3L, HIP1R, STRN4, NSUN5P1, SEC31B, MAN2A2, SUGP2, BTN2A1, RXRB, ILF3,
SH3BP5L, PRKCD, PLEKHG5, MLLT1, UPK3BL1, TPD52L2, TMEM184B, ACADVL, GCN1, SCAP, ANO8, CHMP1A, IL17RC, SUPT5H, QARS, CHKB, CYTH2, MOGS, VPS26B, FAM219B, GANAB, IDUA, MT-CO3, MOV10, CYTH1
